Organism: Homo sapiens
Source: Harmonizome dataset GO Biological Process Annotations 2025
Set type: biological process
Association: gene-biological process associations from curated gene annotations
Measurement: association by literature curation

Genes (16):
B3GNT2 B3GNT3 B3GNT4 B3GNT7 B4GALT4 B4GAT1 CHST1 CHST2 CHST5 CHST6 SLC35D2 ST3GAL1 ST3GAL2 ST3GAL3 ST3GAL4 ST3GAL6

Gene set: keratan sulfate proteoglycan biosynthetic process
Link: http://amigo.geneontology.org/amigo/term/GO:0018146
